Adams-Oliver syndrome 1
Homo sapiens, GenCC gene-disease validity submissions

Identifier: MONDO:0024506

Genes (1):
- ARHGAP31 (Rho GTPase activating protein 31): strong (autosomal dominant, Labcorp Genetics (formerly Invitae)) PMID:355754 PMID:21565291; strong (autosomal dominant, G2P) PMID:474617 PMID:16451141; strong (autosomal dominant, PanelApp Australia) PMID:29924900 PMID:33655927
